# Upper limb metaphyseal widening

Organism: Homo sapiens
Source: Human Phenotype Ontology gene annotations

Increased width (breadth) of metaphyses of the arms.

Genes with this phenotype in their diseases (1):
- PHEX (phosphate regulating endopeptidase X-linked): X-linked hypophosphatemia (ORPHA:89936, frequent)

Further genes annotated to more specific terms (2):
EZH2, TRPV4

Identifier: HP:0003856
Synonyms: Broad wide portion of upper limb bone; Wide/broad metaphyses of the upper limbs
Parent terms: is a Metaphyseal widening; is a Abnormal upper limb metaphysis morphology
Child terms with annotated genes: Flared upper limb metaphysis (2)
